bronchus development (GO:0060433)
Mus musculus, miEAA, GO Annotations indirect mature

microRNAs (9):
mmu-miR-106b-5p, mmu-miR-17-5p, mmu-miR-196a-5p, mmu-miR-196b-5p, mmu-miR-20a-5p, mmu-miR-324-3p, mmu-miR-340-5p, mmu-miR-425-5p, mmu-miR-9-5p
